Organism: Homo sapiens
Source: Harmonizome dataset GO Biological Process Annotations 2015
Set type: biological process

Genes (10):
ACVR1, MYOD1, TBX3, MYF5, MYF6, WT1, FGF10, NKX2-5, TBX1, MYOG

Gene list: muscle cell fate commitment
The process in which the cellular identity of muscle cells is acquired and determined. (Gene Ontology, GO_0042693)
Link: http://amigo.geneontology.org/amigo/term/GO:0042693
